Gene class: Defensin
Species: Homo sapiens
Database: Human Protein Atlas

Genes (46):
DEFB123, DEFB105B, DEFB127, DEFB4B, SPAG11A, DEFB103B, DEFA5, DEFB107B, DEFB136, DEFB130B, DEFB113, DEFB125, DEFB106A, DEFB135, DEFA1B, DEFB115, DEFB128, DEFA4, DEFB109B, SPAG11B, DEFB118, DEFB1, DEFB107A, DEFB124, DEFB103A,
DEFB132, DEFB131A, DEFB108B, DEFB129, DEFB106B, DEFB116, DEFA6, DEFB105A, DEFB4A, DEFB114, DEFB121, DEFB119, DEFB131B, DEFB126, DEFB130A, DEFB104A, DEFA3, DEFB110, DEFB134, DEFA1, DEFB104B
